fallopian tube carcinoma
Homo sapiens, Harmonizome dataset DISEASES Text-mining Gene-Disease Association Evidence Scores

A fallopian tube cancer that is located_in the fallopian tube. (Human Disease Ontology, DOID_1963)

Set type: disease
Association: gene-disease associations from automated text-mining of biomedical literature
Measurement: association by text-mining

Genes (37):
- BRCA2 (BRCA2 DNA repair associated)
- BRCA1 (BRCA1 DNA repair associated)
- TSPAN9 (tetraspanin 9)
- BCAS4 (breast carcinoma amplified sequence 4)
- TEAD4 (TEA domain transcription factor 4)
- SPINT2 (serine peptidase inhibitor, Kunitz type 2)
- TP53 (tumor protein p53)
- ERBB2 (erb-b2 receptor tyrosine kinase 2)
- CCNE1 (cyclin E1)
- INHA (inhibin subunit alpha)
- PSMB4 (proteasome 20S subunit beta 4)
- CALB2 (calbindin 2)
- MTSS1 (MTSS I-BAR domain containing 1)
- RAD51C (RAD51 paralog C)
- ADH1A (alcohol dehydrogenase 1A (class I), alpha polypeptide)
- BARD1 (BRCA1 associated RING domain 1)
- ACTN4 (actinin alpha 4)
- PALB2 (partner and localizer of BRCA2)
- PGR (progesterone receptor)
- RAD50 (RAD50 double strand break repair protein)
- CHEK2 (checkpoint kinase 2)
- MRE11 (MRE11 double strand break repair nuclease)
- KRT20 (keratin 20)
- CDKN1C (cyclin dependent kinase inhibitor 1C)
- AKT2 (AKT serine/threonine kinase 2)
- CDKN2A (cyclin dependent kinase inhibitor 2A)
- KRT7 (keratin 7)
- PAX8 (paired box 8)
- AGO2 (argonaute RISC catalytic component 2)
- CDKN1A (cyclin dependent kinase inhibitor 1A)
- MYOG (myogenin)
- MIB1 (MIB E3 ubiquitin protein ligase 1)
- SLC46A1 (solute carrier family 46 member 1)
- CDH2 (cadherin 2)
- WT1 (WT1 transcription factor)
- NRAS (NRAS proto-oncogene, GTPase)
- KRAS (KRas proto-oncogene, GTPase)
